microRNA set: GO0021984 adenohypophysis development
Species: Mus musculus
Database: miEAA, miRWalk GO mature

microRNAs (9):
- mmu-miR-125b-5p
- mmu-miR-134-5p
- mmu-miR-23b-3p
- mmu-miR-324-3p
- mmu-miR-324-5p
- mmu-miR-326-3p
- mmu-miR-466h-5p
- mmu-miR-7b-5p
- mmu-miR-9-5p
